Organism: Xenopus laevis
Source: Gene Ontology annotations
Aspect: cellular component
Evidence codes: IEA electronic annotation

Genes annotated directly (1):
- mad1l1.L (mitotic arrest deficient 1 like 1 L homeolog): part of, IEA

GO term: MAD1 complex
A protein complex involved in the assembly of the mitotic checkpoint complex that in turn inhibits the anaphase promoting complex/cyclosome (APC/C).
Identifier: GO:1990706
Synonyms: MAD1 homodimer
Parent terms: is a protein-containing complex
